Organism: Dictyostelium discoideum
Source: Gene Ontology annotations
Aspect: cellular component
Evidence codes: IBA biological aspect of ancestor

Genes annotated directly (1):
- DDB_G0291015 (LSM domain-containing protein): is active in, IBA

GO term: cytoplasmic U snRNP body
A focus in the cytoplasm that contains uridine-rich small nuclear ribonucleoproteins (U snRNPs) and essential snRNP assembly factors. These U bodies are invariably found in association with P bodies.
Identifier: GO:0071254
Synonyms: U body; U-body
Parent terms: is a cytoplasmic ribonucleoprotein granule
